ABL1 (ABL proto-oncogene 1, non-receptor tyrosine kinase)
Homo sapiens, TFLink, small- and large-scale evidence

Targets (10):
- BCL6 (BCL6 transcription repressor)
- PIM1 (Pim-1 proto-oncogene, serine/threonine kinase)
- CSF1 (colony stimulating factor 1)
- CCND2 (cyclin D2)
- BAX (BCL2 associated X, apoptosis regulator)
- TP53 (tumor protein p53)
- BCL2 (BCL2 apoptosis regulator)
- CDKN1A (cyclin dependent kinase inhibitor 1A)
- FOXO3 (forkhead box O3)
- JUN (Jun proto-oncogene, AP-1 transcription factor subunit)
